Relations of Homo sapiens COL1A2 in MSigDB transcription factor motif sets, through Pathway Commons

COL1A2 has its expression controlled by FOXO4; JUN [PMID 19995753, 20837772]; MAZ; MEF2A; POU6F1; RXRB; SMAD4 [PMID 11007770, 11114293, 11555647, 12446674, 12917425, 16025520 and 3 more]; SP1 [PMID 11007770, 11114293, 11555647, 12446674, 12917425, 14603527 and 4 more]; SRF; TBP; TCF3; TFCP2.